GO term: amelogenesis
Species: Danio rerio
Database: Gene Ontology annotations
Description: The process whose specific outcome is the formation of tooth enamel, occurring in two stages: secretory stage and maturation stage.
Identifier: GO:0097186
Synonyms: enamel development
Parent terms: is a odontogenesis of dentin-containing tooth; is a anatomical structure formation involved in morphogenesis
Aspect: biological process
Evidence codes: IEA electronic annotation

Genes annotated directly (1):
- itgb6 (integrin subunit beta 6): involved in, IEA
